Gene list: Transfusion-Related Acute Lung Injury
Species: Homo sapiens
Database: Harmonizome dataset DisGeNET Gene-Disease Associations
Link: https://www.disgenet.org/browser/0/1/0/C0948343
Set type: disease
Association: gene-disease associations curated from genetic association studies
Measurement: genetic association by data aggregation from genome-wide association and other genetic association studies

Genes (24):
- SPP1 (secreted phosphoprotein 1)
- DUOX2 (dual oxidase 2)
- SLC6A2 (solute carrier family 6 member 2)
- CD40LG (CD40 ligand)
- CD40 (CD40 molecule)
- DNASE1 (deoxyribonuclease 1)
- IL6 (interleukin 6)
- PRKCG (protein kinase C gamma)
- IL10 (interleukin 10)
- CD177 (CD177 molecule)
- WDR26 (WD repeat domain 26)
- EPHB1 (EPH receptor B1)
- CORO1A (coronin 1A)
- CXCL2 (C-X-C motif chemokine ligand 2)
- DUOX1 (dual oxidase 1)
- TSPAN15 (tetraspanin 15)
- SLIT2 (slit guidance ligand 2)
- ELK3 (ETS transcription factor ELK3)
- SLC44A2 (solute carrier family 44 member 2 (CTL2 blood group))
- ROBO4 (roundabout guidance receptor 4)
- TRPC6 (transient receptor potential cation channel subfamily C member 6)
- P2RX1 (purinergic receptor P2X 1)
- IL2 (interleukin 2)
- CYBB (cytochrome b-245 beta chain)
